Organism: Rattus norvegicus
Source: Rat Genome Database disease ontology annotations
Evidence codes: ISO sequence orthology

Genes annotated directly (1):
- Srd5a3 (steroid 5 alpha-reductase 3): ISO from OMIM; ISO from ClinVar PMID:17576681

Disease: congenital disorder of glycosylation Iq
A congenital disorder of glycosylation I that is characterized by a highly variable phenotype typically presenting with severe visual impairment, variable ocular anomalies (such as optic nerve hypoplasia/atrophy, iris and optic nerve coloboma, congenital cataract, glaucoma), intellectual disability, cerebellar abnormalities, nystagmus, hypotonia, ataxia, and/or ichthyosiform skin lesions and has material basis in homozygous or compound heterozygous mutation in the SRD5A3 gene on chromosome 4q12.
Identifier: DOID:0080568
Synonyms: CDG1Q; CDG Iq; CDGIq; COLOBOMA, OCULAR, WITH ICHTHYOSIS, BRAIN MALFORMATIONS, AND ENDOCRINE ABNORMALITIES; congenital disorder of glycosylation 1q; Congenital Disorder of Glycosylation Type 1Q
Parent terms: is a congenital disorder of glycosylation type I; is a autosomal recessive disease
